Organism: Mus musculus (genes given as human orthologs)
Source: Harmonizome dataset Allen Brain Atlas Adult Mouse Brain Tissue Gene Expression Profiles
Set type: tissue
Association: gene-tissue associations by differential expression of gene across tissues
Measurement: gene expression by in situ hybridization

High expression (627):
BARD1, PAFAH1B3, SPA17, TWIST2, SH2D1A, AMIGO3, RNF152, AP2A1, SHCBP1L, RGN, SCG5, LPAR1, CHRNA2, SPTLC3, AMPD3, UBE3A, CD70, FAM8A1, HPS1, SPG7, REG3A, DNM1L, FAM47A, GIGYF1, FGD5,
FGFR4, ARRDC3, SLC17A8, CHCHD2, OMP, RCAN3, GALM, AP3B1, NME1, SEC24A, GCH1, PLIN3, SLC22A3, PDZRN4, TMC1, MVD, PLOD2, UBL3, HCAR2, SRFBP1, PLOD1, ZCCHC17, COLGALT1, TBCD, BECN1,
GNG2, USF2, ROPN1L, IFIT1, CYB5B, PRR5L, BBS4, CEBPG, ACP7, CKLF, SLC25A13, LIMS1, DDX3X, SLC6A4, AKAP8, PDILT, PSME1, NECAP1, CRYBA2, PTBP2, CMKLR1, NTF3, CLEC5A, NANOG, ARHGEF6,
SHOC2, PAX7, CDH8, RS1, MCEMP1, SNX33, SORCS1, OR2T8, HAUS6, CLEC10A, CCDC120, CD69, RNMT, YWHAQ, MANSC4, PSMB2, TRAPPC5, NDOR1, HAPLN2, SNRPN, LAD1, TSC1, TMEM33, ARID1B, IL27RA,
NSUN4, NAPB, FAM169A, TPH2, SLCO3A1, CSF1, PLAU, GMPS, TMCC3, FBN1, CRB1, CLPP, ZNF652, CHRNA5, PDCD1, VPS52, ALDH1A1, DPYD, CHD2, RAD51C, CBFA2T2, ODF4, CORIN, CHD5, UGT8,
DDB2, RBSN, TESPA1, SERPINB7, FBXL17, RNF111, CNTRL, TACR3, CDS2, ITPK1, PRKN, MRPL54, PCDHAC1, SPCS1, LDHD, COQ4, ATG2A, ZW10, NUDT21, MTMR1, CLCN5, SLC18A2, PSMA6, DDC, CACYBP,
DCST1, MMP23B, PRR18, SCRIB, SPRYD3, ATAT1, NR1H4, CYTH2, SLC71A2, PPP1R3D, TFAP2C, TLE5, PBDC1, MAGEE1, PHLPP2, ATF4, PRDX2, HCRTR1, YWHAE, VIPR2, SERGEF, NMRAL1, PDE1C, MAB21L1, RNF34,
SLC39A11, SNX6, AGMO, PPP2R2B, TSSK1B, IPO4, RAB31, CFI, LRPAP1, CCNH, OR1L8, BAP1, HTR1A, ASPA, CACNG4, AP5B1, PDGFRL, ANKRD24, CLNK, PAX3, PPP1R14A, GATA5, CNTN4, SEPTIN3, SLC6A1,
OR52H1, RAVER1, RAD51, IL36B, UBP1, GINS1, GP1BB, DOP1A, APOC2, RAC2, EN1, RIT2, SLC10A4, RUSC2, DPH2, NDUFA2, SNRPD2, SMG6, NAA80, KIF13B, SLC36A1, STAT6, DNAJC25, GPR141, TNFSF13,
RAB22A, ATP2C1, RALYL, ZBTB2, CHRNA1, KRT84, SACK1H, DYNLT2B, HDAC6, PCDHGA2, ZFHX4, CIC, LTN1, RASSF1, PALM3, CNTN1, CDC6, TNFSF8, COL11A1, GLOD4, EPHX2, ELOVL1, PCSK4, SH3TC1, CCL28,
OLIG1, PRRC2C, KLF11, PPARGC1A, ANKRD6, ZAN, SST, ACOT13, PGD, VAPB, CHCHD1, SLC35E3, VCL, MYOM3, CLK1, CR2, ZC3H6, BPNT1, CRAT, LYRM9, DNLZ, EOGT, BLOC1S3, HOXA4, C14orf93,
STX3, PNOC, OR4Q3, COXFA4L3, RGS5, TAS2R16, STEAP4, WDR75, TEDDM1, ADH4, GLS, ARHGEF10, C19orf53, SLC46A2, SCRN1, SH2D7, CPA5, PTPRU, DCC, EGFLAM, C19orf44, SERPIND1, DBX1, GALNT6, CAMP,
PDE3A, AGGF1, TYR, BCCIP, BACE1, SLC6A3, TEX36, SNAPC1, WDFY3, NUP210L, GPR61, ANKRD28, ARHGAP6, LTA4H, FAM184A, EBPL, GTF3C1, PLXNB3, PLEKHM2, DNAJC1, NSUN6, AKNAD1, TGFBR1, TM2D3, UQCRC1,
EN2, GUCY2F, OVGP1, PEMT, GLB1L, CSNK1G3, ZNF790, AKR1B1, PEG3, MCRIP1, OLFM4, BRMS1L, AP3B2, PTCHD3, PJVK, FAM174C, DTL, RAB9A, ENPP5, BBX, ADAM29, GPR19, MOBP, P2RY6, ILF3,
TBC1D8B, OR13C8, KMT5B, MGAT4C, LOC101928761, AGPAT4, RER1, PDZD8, SMAD9, SEPTIN7, RIMKLB, TULP4, APBA1, USP40, NDUFB7, CA13, COPA, FOXA1, CMA1, HDAC11, MARCHF8, JAM3, DSCAM, BNIP3L, CNR2,
FZD2, DCLRE1C, UQCRFS1, ZNF551, RAB5A, GLYCTK, CCR10, LCLAT1, OSBPL9, FGF19, CCDC177, AK8, TJAP1, ZSCAN5B, WTIP, TFCP2, TMLHE, OR4D5, PKNOX1, MSS51, AP3S2, SLC35G2, SGPL1, DAAM2, LONP2,
ZNF804B, RELA, SDF2, CFAP20DC, AMTN, C9orf85, RPS28, DNAH10, LAMP3, S100A10, XCL1, NME5, CERS2, ANTKMT, RASGRP3, ZNF202, ACOX1, FAN1, USHBP1, NUDT22, TUBGCP3, HPF1, NEMP1, AURKA, VWA5B1,
COX19, F2RL2, ADH5, KRT4, DDIAS, ARHGDIG, RMI1, IQUB, IL17D, GJC3, SYCP3, ASAH1, OTP, CACNB2, KEAP1, PSTPIP2, USH2A, UGDH, LEO1, TSHR, CDC16, CD207, GPR142, VPS18, ANKS3,
KAT8, FDFT1, TSHZ2, NOTCH4, GOLGA4, KRTCAP2, MGAT3, CIAO2A, HAPLN1, SERPINA11, CDHR2, SLC2A2, EIF2B3, SLC40A1, NDE1, HACD4, NUP98, MCCC1, ZSCAN26, ARID1A, ETFB, EGFR, VKORC1L1, ADIPOR2, ELAVL3,
VASH1, CHAT, GFRAL, LEPROTL1, WDFY4, COQ7, LRRC47, ACSM5, DNAJA1, MYD88, OSBPL1A, THTPA, TNN, DDX24, CFAP251, TRIP11, ATRAID, SOX10, SERPINI2, SYT9, TXNDC8, PLB1, SLC9B2, EXOSC10, GPC3,
SNX22, RTKN, SIRT4, PPP1R16A, PGRMC2, MAN1B1, ZNF267, TMEM53, IMMP2L, RBM4, PFDN1, MID2, INTS4, LMX1B, COMTD1, ZNF511, KCNJ16, LANCL3, FAM227B, TFF3, SPAG4, ALDH5A1, BOP1, RUNX1, PTGR2,
BIRC2, DCTN1, IVD, NAP1L5, ARHGEF15, IGDCC3, SHOC1, USP48, TMEM216, CHRNB2, RAD9A, DEFB116, IER3IP1, XKR9, SH3BP5L, VPS4B, ELF2, PRSS56, SDC2, APEH, CNBD2, MED19, INS, DNAH7, HINT2,
DENND3, OR11H6, CWF19L2, SGCD, ARID4B, GALNT4, COPS3, BCL2L1, RPS17, KLHDC8A, MS4A13, ERI1, SUCO, PALM2AKAP2, DCTN4, NDUFAF2, RPS10, TMEM41B, OMD, ZFYVE16, CBLN4, SRSF10, PCF11, DENND1B, VPS51,
CSTB, ERH, IL15RA, PGM3, SCARB2, CDKN2B, MSR1, P4HTM, DENND5A, CTBP1, A1BG, HDHD3, ZSCAN10, DOCK11, NDUFA3, RTN3, VSX2, ANKIB1, PHB2, ABAT, GLRA3, CRYGN, RLIM, C1QB, ESR2,
TEX35, GOLGA7, GRIA4, ATPAF2, NTRK1, SNTG2, PCDHA3, CHRDL1, PTGER4, EXOC6B, TYW5, ZNF641, HDAC5, PHLPP1, GTPBP8, ADGRG6, TRIM36, ADAM28, TRAF3IP2, GJB3, CYS1, MORC3, ATG9B, ADAMTS10, FAM53A,
MPDU1, STARD13

Low expression (431):
CTSW, MOB3C, HYCC1, CYB5D2, IQGAP3, PEBP4, DDX46, PLEC, ORC4, ZDHHC18, OBP2B, CDHR5, ATP4B, SKA1, RILP, ADAMTS13, ETV1, LOC728763, CCDC33, GNRH1, CYSLTR2, MS4A2, SCUBE1, DRC5, THBS2,
NOC4L, SERINC4, MOS, MRPS18C, FAM20A, FBXO6, NPL, SEH1L, TMEM17, FURIN, RFX2, SFTPA1, SLC4A11, SOST, HAT1, FIRRM, AP4S1, RIBC1, CPN1, CA7, ZFAND1, TTC24, LPAR4, PFKFB1, XPA,
HOXC10, SPTY2D1, APOH, TIPE2, RASL11B, ZPLD1, CRB2, RASL10A, OTUB2, PUS3, MANBAL, FBXO43, CDH17, RAB19, COX7A1, SLC50A1, UBA1, MORN5, MOCS3, MAK16, RASA3, CYRIB, MTMR2, HEYL, RSPO2,
OR52J3, NEUROD2, CCDC148, NALCN, PODN, RAB5IF, HPD, VEGFC, PLCB2, FHIP1A, INSM1, SERINC2, ARB2A, ROR1, PRELID2, SPIN4, PLEKHO2, ADAM21, GLIPR2, MSTN, ZNF638, RALY, CCND3, GFY, USP15,
NAT14, SPAG8, KIF2B, SLK, NUFIP2, SPP2, BCL2L11, IQCK, METTL23, GATA6, CCDC9, CYP7B1, ICAM5, THEM5, TMEM202, SLC33A2, PDLIM4, TMEM37, CENPI, RSF1, SCMH1, ATL2, FEZF2, SPOCK1, C3,
APOA2, ZKSCAN1, XPO5, TNNI2, DPEP1, SLC44A4, CCDC122, MUTYH, CCDC73, LPP, U2AF2, TRIB1, SCGB1A1, TGM4, IL17RA, HHIPL1, DMRT2, ITPRID1, PTGR1, SERTAD2, MED9, HSF5, PCK2, PEX11G, SERPINB9,
TSSK2, PCDHGC5, KHDRBS3, HABP2, REV1, CRTC1, GDPGP1, SHBG, PHETA2, TRIM31, TNFRSF1A, C3orf62, ASGR2, FOXO1, CIZ1, BRPF1, FBXL20, TAAR2, SRSF11, ADAMTS14, INPP5D, IL17RD, SP6, LYG2, TBX19,
HRH3, MTA2, ZNF507, ERLEC1, ENAM, ZC3H18, THBS1, CCDC154, PLXND1, RBM46, NAGLU, CSE1L, B4GALT2, GOLGA2, SCUBE2, ADAD1, GABRA5, SLAMF6, CLRN1, KLC3, KRTDAP, POR, RFC2, DRC9, TMEM215,
CCDC12, FNDC3B, FGF9, CPLX3, CALHM6, LOC152586, UGT2A3, GPR183, SH3D19, TBC1D22B, ADAMDEC1, ARID3A, SUN5, GSTK1, STRA6, SLC43A3, NQO1, TRMT13, LIMA1, DUOXA2, ROR2, SLC25A16, BRIX1, RAB5B, POLR1F,
ESRP1, SSMEM1, PEAK1, PHF5A, PRDM16, TP63, C2orf69, ZNF287, KAT6A, SUGT1, CD14, C2CD4A, NASP, VIPAS39, PLCH2, CZIB, C9orf78, MESP2, TOMM40, WWC2, MCEE, PRDX6, RAB40B, CD7, ELOVL4,
EIF1AD, SELENBP1, ADAM18, VCPKMT, KCTD2, MS4A1, PARP9, HOXD4, NDUFS4, PDE7B, FBXO22, PCDH8, TMEM212, HOXC8, NHSL1, FKBP5, CCL13, C1QTNF5, CENPE, CDKL3, PRXL2A, KRTAP15-1, ZIC2, BRI3, UNC13D,
ATXN3, EAF2, ZNF775, TAL2, WDR76, OR7C2, PCDHGA5, PIEZO1, ACSM3, FAM110D, MICAL2, TTC16, OBSCN, CATSPERB, PNP, MMD, CASP3, ZC3H3, USP13, SP2, UHRF2, SCAMP2, SNTA1, MEF2A, TREH,
PIWIL1, DNASE2B, CAVIN4, MMP25, PGPEP1, TCP1, CLPSL2, RRN3, CWC27, RBP3, LRRC2, PCGF2, PPP3CA, NSD1, PRM3, KRT39, EVC2, GCC2, S100A14, CSNK1A1, CITED2, CPLANE2, CYP2R1, TRAPPC6B, C19orf67,
TMCO6, PKP2, DNAH8, CDC42SE1, GATA4, NRN1, NAAA, TAF1C, STXBP5, SHLD2, DNAJB5, GPR34, ZBTB37, ZBTB24, MCL1, CCDC181, FRZB, LGALS3, SIL1, RTL3, TRIM65, OC90, C8orf33, UNC5C, CHTF8,
FAM163B, KRT25, DYNLRB2, ERLIN2, PRKCD, HEBP1, TRIM6, MAX, C11orf68, THOC2, FAM81A, CTDNEP1, TERT, UGGT2, HAPSTR1, SYNGR4, TRAM1, HARBI1, PHRF1, PRND, ST3GAL2, MCCC2, ADIPOR1, TRIB3, TRIM54,
PLEKHF1, ADGRG7, TBC1D10A, NOC2L, B9D1, MYBPHL, LIMD2, ANAPC11, RCCD1, TTC8, ANXA6, SHB, RUNX1T1, ADAD2, CFAP276, CFAP100, TOMM34, NOL11, NPM2, SEC16B, HK3, GNB1, STXBP5L, NPEPL1, YIPF4,
DEPDC1, ZNF467, ZNF839, CABCOCO1, MTG2, IL23A, GFI1, NINL, HNRNPA2B1, ROM1, ARFIP1, AHDC1, PLPPR1, KDM7A, TMEM164, SLC17A5, SERPINA7, MMP20, ERCC3, TAS2R10, C8A, HLF, CCDC92, SH2D4B, IGFN1,
ATP6V0D2, LGR4, CTU1, PRR15, RBM20, MRPS33

Gene set: anterior tegmental nucleus
A group of cells located ventral to the decussation of the superior cerebellar peduncle in the mouse ( Paxinos-2001 ) and rat ( Swanson-1998 ) (Uber Anatomy Ontology, UBERON_0010036)
